Organism: Homo sapiens
Source: Enrichr library PFOCR Pathways 2023
Set type: genes read from a pathway figure of a published paper
Resource: https://pfocr.wikipathways.org/

Genes (10):
ACO1, ADH4, ENO1, ENO1B, FBP1, IDH1, MDH1, MDH2, PCK1, PGK1

Gene set: PMC6440987 F2
Study: PMC6440987
